Disease: congenital disorder of glycosylation Ie
Species: Xenopus laevis
Database: Alliance of Genome Resources disease annotations
Description: A congenital disorder of glycosylation I that is characterized by psychomotor delay, seizures, hypotonia, facial dysmorphism and microcephaly and has material basis in homozygous or compound heterozygous mutation in the DPM1 gene on chromosome 20q13.
Identifier: DOID:0080557
Synonyms: CDG1E; CDG Ie; CDGIe; congenital disorder of glycosylation 1e; congenital disorder of glycosylation type 1E; congenital disorder of glycosylation, type IE
Parent terms: is a congenital disorder of glycosylation type I; is a autosomal recessive disease
Evidence codes: IEA electronic annotation

Associated genes (2):
- dpm1.L (dolichyl-phosphate mannosyltransferase polypeptide 1, catalytic subunit L homeolog): implicated via orthology, IEA based on DPM1 (Hsa)
- dpm1.S (dolichyl-phosphate mannosyltransferase polypeptide 1, catalytic subunit S homeolog): implicated via orthology, IEA based on DPM1 (Hsa)
